motor nucleus of vagal nerve
Danio rerio, Alliance of Genome Resources curated wild-type expression

Identifier: ZFA:0000387
Synonyms: motor nucleus of X; motor nucleus X; nucleus motorius of nervi vagi; nX
Parent terms: is a hindbrain nucleus; part of vagal lobe
Aspect: zebrafish anatomy

Genes expressed here (12):
- pcdh17 (protocadherin 17): (Adult, RNA in situ) PMID:25612302
- mt2 (metallothionein 2): (Adult, RNA in situ) PMID:26571427
- isl1a (ISL LIM homeobox 1a): (Pharyngula:Prim-15, RNA in situ) PMID:10331983
- mdga2a (MAM domain containing glycosylphosphatidylinositol anchor 2a): (Hatching:Long-pec, RNA in situ) PMID:25572423
- uts2d (urotensin 2 domain containing): (Adult, RNA in situ) PMID:34655691
- grm8a (glutamate metabotropic receptor 8a): (Adult, RNA in situ) PMID:35769333
- urp1 (urotensin-related peptide 1): (Adult, RNA in situ) PMID:34655691
- kiss1ra (KISS1 receptor a): (Adult, immunohistochemistry) PMID:31471710
- mtbl (metallothionein-B-like): (Adult, RNA in situ) PMID:26571427
- slit3 (slit homolog 3 (Drosophila)): (Larval:Day 4, RNA in situ) PMID:25864959
- pcdh19 (protocadherin 19): (Adult, RNA in situ) PMID:25612302
- slc2a3a (solute carrier family 2 member 3a): (Adult, RNA in situ) PMID:31507372
